Gene set: hexose catabolic process
Species: Homo sapiens
Database: Harmonizome dataset GO Biological Process Annotations 2015
Description: The chemical reactions and pathways resulting in the breakdown of hexose, any monosaccharide with a chain of six carbon atoms in the molecule. (Gene Ontology, GO_0019320)
Link: http://amigo.geneontology.org/amigo/term/GO:0019320
Set type: biological process

Genes (23):
- ALDOB (aldolase, fructose-bisphosphate B)
- BAD (BCL2 associated agonist of cell death)
- FUT1 (fucosyltransferase 1 (H blood group))
- FUT2 (fucosyltransferase 2 (H blood group))
- FUT4 (fucosyltransferase 4)
- FUT5 (fucosyltransferase 5)
- FUT6 (fucosyltransferase 6)
- FUT7 (fucosyltransferase 7)
- FUT8 (fucosyltransferase 8)
- FUT9 (fucosyltransferase 9)
- GALE (UDP-galactose-4-epimerase)
- GALK1 (galactokinase 1)
- GALT (galactose-1-phosphate uridylyltransferase)
- GLB1 (galactosidase beta 1)
- KHK (ketohexokinase)
- LRP5 (LDL receptor related protein 5)
- PFKFB2 (6-phosphofructo-2-kinase/fructose-2,6-biphosphatase 2)
- PGM1 (phosphoglucomutase 1)
- PGM2 (phosphoglucomutase 2)
- PGM2L1 (phosphoglucomutase 2 like 1)
- PGM5 (phosphoglucomutase 5)
- POFUT3 (protein O-fucosyltransferase 3)
- TKTL1 (transketolase like 1)
